microRNA set: GO0001783 b cell apoptotic process
Species: Homo sapiens
Database: miEAA, miRWalk GO mature

microRNAs (50):
- hsa-let-7a-5p
- hsa-let-7b-5p
- hsa-let-7c
- hsa-let-7c-5p
- hsa-let-7f-5p
- hsa-let-7g-5p
- hsa-miR-1-3p
- hsa-miR-10b-5p
- hsa-miR-122-5p
- hsa-miR-125a-5p
- hsa-miR-125b-5p
- hsa-miR-135a-5p
- hsa-miR-145-5p
- hsa-miR-148b-3p
- hsa-miR-17-5p
- hsa-miR-181a-5p
- hsa-miR-18a-5p
- hsa-miR-195-5p
- hsa-miR-19a-3p
- hsa-miR-19b-3p
- hsa-miR-20a-5p
- hsa-miR-21-5p
- hsa-miR-221-3p
- hsa-miR-222-3p
- hsa-miR-24-3p
- hsa-miR-25-3p
- hsa-miR-26a-5p
- hsa-miR-296-5p
- hsa-miR-30a-5p
- hsa-miR-32-5p
- hsa-miR-320a-3p
- hsa-miR-320b
- hsa-miR-335-5p
- hsa-miR-340-5p
- hsa-miR-34a-5p
- hsa-miR-34b-3p
- hsa-miR-34b-5p
- hsa-miR-34c-5p
- hsa-miR-365a-3p
- hsa-miR-375-3p
- hsa-miR-378a-3p
- hsa-miR-423-5p
- hsa-miR-429
- hsa-miR-449c-5p
- hsa-miR-451a
- hsa-miR-494-3p
- hsa-miR-504-5p
- hsa-miR-744-5p
- hsa-miR-92a-3p
- hsa-miR-98-5p
